Organism: Homo sapiens
Source: Enrichr library Jensen COMPARTMENTS
Set type: proteins located in a subcellular compartment
Resource: http://compartments.jensenlab.org/

Genes (82):
- EXOC6 (exocyst complex component 6)
- RAB11A (RAB11A, member RAS oncogene family)
- COG8 (component of oligomeric golgi complex 8)
- RIC3 (RIC3 acetylcholine receptor chaperone)
- MPG (N-methylpurine DNA glycosylase)
- GSN (gelsolin)
- TPT1 (tumor protein, translationally-controlled 1)
- TP63 (tumor protein p63)
- COQ7 (coenzyme Q7, hydroxylase)
- RBX1 (ring-box 1)
- NMUR2 (neuromedin U receptor 2)
- EXOC7 (exocyst complex component 7)
- EXOC5 (exocyst complex component 5)
- STARD13 (StAR related lipid transfer domain containing 13)
- PLEK (pleckstrin)
- ARPC1A (actin related protein 2/3 complex subunit 1A)
- CYS1 (cystin 1)
- MBNL3 (muscleblind like splicing regulator 3)
- MCF2L2 (MCF.2 cell line derived transforming sequence-like 2)
- MTR (5-methyltetrahydrofolate-homocysteine methyltransferase)
- WIPF1 (WAS/WASL interacting protein family member 1)
- ARHGDIA (Rho GDP dissociation inhibitor alpha)
- EXOC4 (exocyst complex component 4)
- AGPS (alkylglycerone phosphate synthase)
- PGD (phosphogluconate dehydrogenase)
- ESD (esterase D)
- PAPSS1 (3'-phosphoadenosine 5'-phosphosulfate synthase 1)
- VPS72 (vacuolar protein sorting 72 homolog)
- SERPINA4 (serpin family A member 4)
- LPP (LIM domain containing preferred translocation partner in lipoma)
- GREM1 (gremlin 1, DAN family BMP antagonist)
- EXOC3 (exocyst complex component 3)
- CTSA (cathepsin A)
- OPN1LW (opsin 1, long wave sensitive)
- EXOC2 (exocyst complex component 2)
- NT5M (5',3'-nucleotidase, mitochondrial)
- COG3 (component of oligomeric golgi complex 3)
- CYREN (cell cycle regulator of NHEJ)
- EXOC1 (exocyst complex component 1)
- DECR1 (2,4-dienoyl-CoA reductase 1)
- CALR (calreticulin)
- PPA1 (inorganic pyrophosphatase 1)
- CDIPT (CDP-diacylglycerol--inositol 3-phosphatidyltransferase)
- FMN1 (formin 1)
- SKP1 (S-phase kinase associated protein 1)
- RAB40AL (RAB40A like)
- CALM3 (calmodulin 3)
- TOX (thymocyte selection associated high mobility group box)
- FSCN1 (fascin actin-bundling protein 1)
- SACM1L (SAC1 like phosphatidylinositide phosphatase)
- SLF1 (SMC5/6 complex localization factor 1)
- CA8 (carbonic anhydrase 8 (inactive))
- SNORA13 (small nucleolar RNA, H/ACA box 13)
- NEXN (nexilin F-actin binding protein)
- SGF29 (SAGA complex associated factor 29)
- WDHD1 (WD repeat and HMG-box DNA binding protein 1)
- CALM1 (calmodulin 1)
- TAX1BP3 (Tax1 binding protein 3)
- KDELR1 (KDEL endoplasmic reticulum protein retention receptor 1)
- RND1 (Rho family GTPase 1)
- A4GALT (alpha 1,4-galactosyltransferase (P1PK blood group))
- PIK3C2A (phosphatidylinositol-4-phosphate 3-kinase catalytic subunit type 2 alpha)
- CUL1 (cullin 1)
- CALM2 (calmodulin 2)
- ITGA2 (integrin subunit alpha 2)
- SNAP25 (synaptosome associated protein 25)
- ARHGDIB (Rho GDP dissociation inhibitor beta)
- EXOC6B (exocyst complex component 6B)
- ARHGAP1 (Rho GTPase activating protein 1)
- PTS (6-pyruvoyltetrahydropterin synthase)
- CDKN2A (cyclin dependent kinase inhibitor 2A)
- SDF4 (stromal cell derived factor 4)
- PPP3R2 (protein phosphatase 3 regulatory subunit B, beta)
- RAB2A (RAB2A, member RAS oncogene family)
- GATD3 (glutamine amidotransferase class 1 domain containing 3)
- CYTH1 (cytohesin 1)
- CHP1 (calcineurin like EF-hand protein 1)
- VAMP7 (vesicle associated membrane protein 7)
- AKT1 (AKT serine/threonine kinase 1)
- SNAR-F (small NF90 (ILF3) associated RNA F)
- SH3BP5 (SH3 domain binding protein 5)
- VPS51 (VPS51 subunit of GARP complex)

Gene set: Pollen tube
